Organism: Drosophila melanogaster
Source: FlyBase gene groups

Members (25):
CG12241, CG16896, CG1695, CG17883, CG4041, CG42795, CG5916, CG7742, CG8155, Evi5, GAPcenA, GAPsec, plx, Rab3GAP1, RN-tre, sky, tbc, Tbc1d15-17, TBC1D16, Tbc1d22, TBC1D23, TBC1D5, TBC1d7, Tbc1d8-9, wkd

Gene group: Rab gtpase activating proteins (RABGAP)
Identifier: FBgg0000331
Parent terms: subgroup of Ras superfamily gtpase activating proteins (RAS-SF-GAP)
